# mannitol-1-phosphate 5-dehydrogenase activity

Organism: Aspergillus nidulans FGSC A4
Source: Gene Ontology annotations
Aspect: molecular function
Evidence codes: IBA biological aspect of ancestor; IEA electronic annotation

Catalysis of the reaction: D-mannitol 1-phosphate + NAD+ = D-fructose 6-phosphate + NADH + H+.

Genes annotated directly (1):
- mpdA: enables, IBA; IEA

Identifier: GO:0008926
Parent terms: is a oxidoreductase activity, acting on the CH-OH group of donors, NAD or NADP as acceptor
